WP397 Id Signaling Pathway
Rattus norvegicus, miEAA, miRWalk Pathways mature

microRNAs (10):
rno-miR-1-3p, rno-miR-133b-3p, rno-miR-144-3p, rno-miR-146a-5p, rno-miR-206-3p, rno-miR-23b-3p, rno-miR-29a-3p, rno-miR-320-3p, rno-miR-378a-3p, rno-miR-494-3p
